Organism: Homo sapiens
Source: miEAA, GO Annotations indirect mature

microRNAs (22):
- hsa-miR-299-3p
- hsa-miR-744-3p
- hsa-miR-6884-3p
- hsa-miR-19a-3p
- hsa-miR-4633-5p
- hsa-miR-4680-5p
- hsa-miR-618
- hsa-miR-193a-3p
- hsa-miR-214-5p
- hsa-miR-335-5p
- hsa-miR-19b-3p
- hsa-miR-6891-3p
- hsa-miR-6514-3p
- hsa-miR-6072
- hsa-miR-1-3p
- hsa-miR-193b-3p
- hsa-miR-6811-3p
- hsa-miR-4539
- hsa-miR-3909
- hsa-miR-532-5p
- hsa-miR-6852-3p
- hsa-miR-96-3p

microRNA set: regulation of T cell cytokine production (GO:0002724)
